microRNA set: intracellular glucose homeostasis (GO:0001678)
Species: Mus musculus
Database: miEAA, GO Annotations mature

microRNAs (1):
mmu-miR-103-3p
